Organism: Homo sapiens
Source: MSigDB 2026.2.Hs, GO biological process

Members (24):
FGA, KRT1, F12, THBS1, FGG, VTN, PLG, SERPINF2, FAP, GP1BA, F11, PLAU, SERPINE1, KLKB1, USF1, PLAUR, SERPINB2, FGB, CPB2, HRG, F2, THBD, APOH, PLAT

Gene set: GOBP_FIBRINOLYSIS
fibrinolysis
Exact source: GO:0042730
